Gene set: Chromosome 15 trisomy mosaicism
Species: Homo sapiens
Database: Enrichr library Rare Diseases AutoRIF Gene Lists
Set type: genes associated with a disease
Resource: https://amp.pharm.mssm.edu/geneshot/

Genes (16):
- ABAT (4-aminobutyrate aminotransferase)
- CPM (carboxypeptidase M)
- CREBBP (CREB binding lysine acetyltransferase)
- EWSR1 (EWS RNA binding protein 1)
- GFAP (glial fibrillary acidic protein)
- GHRH (growth hormone releasing hormone)
- GRIN2A (glutamate ionotropic receptor NMDA type subunit 2A)
- KIT (KIT proto-oncogene, receptor tyrosine kinase)
- LITAF (lipopolysaccharide induced TNF factor)
- PMM2 (phosphomannomutase 2)
- PTER (phosphotriesterase related)
- RBFOX1 (RNA binding fox-1 homolog 1)
- SNRPF (small nuclear ribonucleoprotein polypeptide F)
- SNRPN (small nuclear ribonucleoprotein polypeptide N)
- TP53 (tumor protein p53)
- UBC (ubiquitin C)
